# increased cardiac muscle contractility

Organism: Rattus norvegicus
Source: Rat Genome Database, Mammalian Phenotype annotations

greater than the normal ability of the heart muscle to shorten or to develop increased tension, often measured by dP/dT max, fractional shortening (FS), velocity of circumferential fiber shortening (Vcfc), peak of aortic outflow velocity (PAV), and ventricular ejection fraction volume

Genes whose perturbation gives this phenotype (1):
- Il1rl2 (interleukin 1 receptor-like 2): PMID:32048631

Further genes annotated to more specific terms (1):
Nr2f2

Identifier: MP:0005599
Synonyms: increased cardiac muscle contraction
Parent terms: is a abnormal cardiac muscle contractility
Child terms with annotated genes: increased heart ventricle muscle contractility (1)
